# carnitine metabolic process, CoA-linked

Organism: Bos taurus
Source: Gene Ontology annotations
Aspect: biological process
Evidence codes: IBA biological aspect of ancestor; IEA electronic annotation

The chemical reactions and pathways involving carnitine, where metabolism is linked to CoA.

Genes annotated directly (1):
- CRAT (carnitine O-acetyltransferase): involved in, IBA; IEA

Identifier: GO:0019254
Synonyms: carnitine metabolism, CoA-linked
Parent terms: is a carnitine metabolic process
